positive regulation of granulocyte macrophage colony-stimulating factor production (GO:0032725)
Homo sapiens, miEAA, GO Annotations indirect mature

microRNAs (132):
- hsa-let-7d-5p
- hsa-miR-103b
- hsa-miR-106a-3p
- hsa-miR-106a-5p
- hsa-miR-10a-5p
- hsa-miR-10b-5p
- hsa-miR-122-5p
- hsa-miR-125a-3p
- hsa-miR-125b-5p
- hsa-miR-1267
- hsa-miR-128-3p
- hsa-miR-1304-3p
- hsa-miR-130a-3p
- hsa-miR-130b-3p
- hsa-miR-1343-3p
- hsa-miR-146a-5p
- hsa-miR-148a-3p
- hsa-miR-148b-3p
- hsa-miR-152-3p
- hsa-miR-16-5p
- hsa-miR-197-3p
- hsa-miR-204-3p
- hsa-miR-204-5p
- hsa-miR-21-5p
- hsa-miR-2115-5p
- hsa-miR-216a-5p
- hsa-miR-218-5p
- hsa-miR-24-3p
- hsa-miR-25-3p
- hsa-miR-29a-3p
- hsa-miR-301a-3p
- hsa-miR-301b-3p
- hsa-miR-3074-5p
- hsa-miR-31-5p
- hsa-miR-3135b
- hsa-miR-3156-5p
- hsa-miR-3161
- hsa-miR-3180-5p
- hsa-miR-32-5p
- hsa-miR-335-5p
- hsa-miR-346
- hsa-miR-3614-3p
- hsa-miR-363-3p
- hsa-miR-3652
- hsa-miR-3664-5p
- hsa-miR-3666
- hsa-miR-367-3p
- hsa-miR-367-5p
- hsa-miR-3689d
- hsa-miR-377-5p
- hsa-miR-378a-5p
- hsa-miR-3934-5p
- hsa-miR-3977
- hsa-miR-4284
- hsa-miR-4295
- hsa-miR-4423-5p
- hsa-miR-4430
- hsa-miR-4433a-3p
- hsa-miR-4517
- hsa-miR-4524b-3p
- hsa-miR-4537
- hsa-miR-454-3p
- hsa-miR-455-3p
- hsa-miR-4645-3p
- hsa-miR-4646-5p
- hsa-miR-4652-3p
- hsa-miR-4677-3p
- hsa-miR-4679
- hsa-miR-4705
- hsa-miR-4742-3p
- hsa-miR-4743-3p
- hsa-miR-4747-5p
- hsa-miR-4768-3p
- hsa-miR-4772-3p
- hsa-miR-4777-3p
- hsa-miR-4780
- hsa-miR-4795-5p
- hsa-miR-488-5p
- hsa-miR-490-3p
- hsa-miR-500a-3p
- hsa-miR-504-3p
- hsa-miR-506-5p
- hsa-miR-516a-3p
- hsa-miR-516b-3p
- hsa-miR-5186
- hsa-miR-5196-5p
- hsa-miR-5197-5p
- hsa-miR-520a-5p
- hsa-miR-525-5p
- hsa-miR-544b
- hsa-miR-5583-3p
- hsa-miR-561-3p
- hsa-miR-586
- hsa-miR-599
- hsa-miR-6086
- hsa-miR-623
- hsa-miR-630
- hsa-miR-640
- hsa-miR-649
- hsa-miR-6499-3p
- hsa-miR-6501-5p
- hsa-miR-6511a-3p
- hsa-miR-6511b-3p
- hsa-miR-6516-5p
- hsa-miR-6732-3p
- hsa-miR-6736-3p
- hsa-miR-6742-3p
- hsa-miR-6780b-3p
- hsa-miR-6783-3p
- hsa-miR-6787-3p
- hsa-miR-6790-3p
- hsa-miR-6809-5p
- hsa-miR-6821-3p
- hsa-miR-6849-3p
- hsa-miR-6851-5p
- hsa-miR-6852-5p
- hsa-miR-6854-5p
- hsa-miR-6890-3p
- hsa-miR-7152-5p
- hsa-miR-7162-3p
- hsa-miR-7162-5p
- hsa-miR-744-3p
- hsa-miR-764
- hsa-miR-7847-3p
- hsa-miR-7851-3p
- hsa-miR-877-3p
- hsa-miR-887-3p
- hsa-miR-892c-5p
- hsa-miR-92a-3p
- hsa-miR-92b-3p
- hsa-miR-939-3p
- hsa-miR-942-3p
